CNS disorder
Homo sapiens, DisGeNET, all sources

UMLS: C0007682
Class: Disease or Syndrome

Score 0.3 or more (4):
EPO, IDH2, IL17A, SOD2

Score below 0.1, mostly text-mined (315):
BDNF, MOG, GFAP, GSK3B, APOE, AQP4, TSPO, GRM5, HMOX1, IL6, NFE2L2, P2RX7, PDE4A, NLRP3, PARP1, ALK, APP, GABPA, MMP9, ABCB1, CSF2, CYP2D6, ERBB2, LAMC2, PLP1,
PTHLH, CCL2, SLC6A3, TNF, PDE10A, PRDX5, PDXP, IL33, ADRA1A, ADRA2B, BRAF, BRS3, CD44, CCR5, CSF1R, CSF3, ATN1, EDNRA, EGFR, FGF2, GCG, CXCR3, GPR42, GRN, GRM1,
HTR1A, ICAM1, IFNG, CXCL8, KCNK2, MAPK3, PRNP, SSTR4, TLR4, TRAF6, TRPM2, TTC4, FZD4, LPAR2, KEAP1, CXCR6, HRH3, USP18, LPAR3, WWOX, ACKR3, LGR6, MRGPRX3, MRGPRX4, GPR151,
OXER1, GPRC6A, MRGPRX1, VN1R17P, GPR166P, AAVS1, ASIC1, ACHE, ACTB, ADAM8, ADORA2A, AGT, AGTR1, AGTR2, KLK3, ARSB, ALDH7A1, BCL2, DST, SERPING1, C5, C5AR1, CACNA1D, CAV1, CD19,
CD34, CD36, CD38, CDH11, CHAT, CHRNA4, CNR2, CNTF, ATF2, CRH, CRHBP, CSF1, CST3, CTSS, CYP1A2, CYP2B6, CYP2C9, CYP3A4, ACE, DDIT3, DRD2, TSC22D3, TOR1A, ECHS1, EDNRB,
ELF2, ERCC2, ERCC3, ERN1, ESR2, EWSR1, F2R, F2RL1, FANCB, FPR2, MTOR, GAD2, GC, GDF2, GIP, GJA1, GLB1, GLP1R, GNA12, GPR3, GPR17, GRIN2B, GRM3, GRM4, GRM7,
GRP, GTF2H1, GTF2H2, GTF2H3, GTF2H4, HINT1, HLA-DRB1, HMGB1, HMGCR, NR4A1, HP, HSPA9, HTR2A, HTR2C, IDS, IDUA, IFNA1, IFNA13, IGF1, IGHM, IL1B, IL3, CXCL10, L1CAM, MAOB,
MAPT, MBL2, MBP, CD46, MEF2C, MGAT1, NR3C2, MME, MMP2, MMP12, CD200, MST1R, MYCL, MYD88, NCAM1, NEFL, NPC1, NTS, OAS2, OAS3, OPRK1, PDE1C, PDE4B, PDE4D, PGR,
SERPINA1, SERPINI1, PIK3CD, PLAG1, PMP22, POMC, PPARA, PPARG, MAPK8, MAP2K7, PROS1, LGMN, KLK6, PTAFR, PTEN, PTPN6, PTPRZ1, RAC2, RAG1, REN, ROS1, SCN2A, CXCL12, SGSH, SLC6A4,
SLC6A9, SMS, SNCA, SOD1, SPP1, SST, SYN1, TACR1, TCF4, TGFB1, TGIF1, TIMP1, TLR2, TNFRSF1A, TNFRSF1B, TSHR, TTR, TXN, NR1H2, VCP, VEGFA, VIM, XPA, ZFP36, CXCR4,
NR0B2, ITGA10, RIPK1, NR1I2, SOCS3, CH25H, MYOM2, XPR1, PNMA1, ADIPOQ, ABCG2, ROCK2, ADAMTS4, ADAMTS3, NPEPPS, SV2A, HDAC6, BCAP31, SIGMAR1, CXCL13, EBP, CYSLTR1, RIPK3, TPPP, PTPRT,
PDCD10, MGLL, MPRIP, CYFIP1, BRD4, PANX1, SAMHD1, ADGRA2, ELP4, TMEM97, PSAT1, GPR88, TREM2, SLC52A1, FEZF2, ELP2, GJC2, NDRG2, SLC12A5, NGB, NYX, VSIR, RTN4R, CD276, PLVAP,
MEGF10, ORAI1, KRT90P, MTDH, BHLHE23, RBM45, CD200R1, RSS, ADGRG3, GTF2H5, MIR132, MIR21, MIR34A, NPS, CCR2
